# Type II diabetes mellitus(Homo sapiens)

Organism: Homo sapiens
Source: Harmonizome dataset WikiPathways Pathways
Set type: pathway

Genes (22):
ADIPOQ, CACNA1A, GK, IKBKB, INS-IGF2, INSR, IRS1, KCNJ11, MAFA, MAPK1, MAPK8, MTOR, PDX1, PHKA2, PIK3R5, PRKCD, PRKCZ, SLC2A2, SLC2A4, SOCS4, SURF1, TNF

Link: http://www.wikipathways.org/instance/WP1584_r81779
